suicide
Homo sapiens, Harmonizome dataset GAD Gene-Disease Associations

Set type: disease
Association: gene-disease associations curated from genetic association studies
Measurement: genetic association by data aggregation from genome-wide association and other genetic association studies

Genes (32):
ACE ACTN2 ADH1B ADRA2A ALDH2 BDNF CCK DRD2 DRD4 EVC GABRP HTR1A HTR1E HTR2A HTR2C HTT IL1A IL1B IL1RN LSAMP MAOA NOS1 OPRM1 SAT1 SLC6A3
SLC6A4 TBC1D1 TNF TPH1 TPH2 WFS1 YWHAE
